# TEA domain transcription factors (TEAD)

Organism: Homo sapiens
Source: HGNC gene groups

Members (4):
- TEAD3 (TEA domain transcription factor 3)
- TEAD4 (TEA domain transcription factor 4)
- TEAD1 (TEA domain transcription factor 1)
- TEAD2 (TEA domain transcription factor 2)

Identifier: HGNC group 1183
